Organism: Homo sapiens
Source: miEAA, GO Annotations indirect mature

microRNAs (109):
- hsa-miR-106b-5p
- hsa-miR-335-5p
- hsa-miR-570-3p
- hsa-miR-1276
- hsa-miR-6770-5p
- hsa-miR-6777-3p
- hsa-miR-93-5p
- hsa-miR-6867-5p
- hsa-miR-1185-1-3p
- hsa-miR-9-5p
- hsa-miR-301b-3p
- hsa-miR-630
- hsa-let-7f-2-3p
- hsa-miR-7159-5p
- hsa-miR-302d-3p
- hsa-miR-449b-5p
- hsa-miR-505-3p
- hsa-miR-4438
- hsa-miR-7849-3p
- hsa-miR-449a
- hsa-miR-216a-5p
- hsa-miR-6808-5p
- hsa-miR-519a-3p
- hsa-miR-519e-5p
- hsa-miR-130a-3p
- hsa-miR-202-5p
- hsa-miR-34a-5p
- hsa-miR-548c-3p
- hsa-miR-4324
- hsa-miR-5590-3p
- hsa-miR-606
- hsa-miR-449c-5p
- hsa-miR-211-5p
- hsa-miR-515-5p
- hsa-miR-519c-3p
- hsa-miR-519d-3p
- hsa-miR-5688
- hsa-miR-20b-5p
- hsa-miR-6818-5p
- hsa-miR-3200-5p
- hsa-miR-130b-3p
- hsa-miR-20a-5p
- hsa-miR-19a-3p
- hsa-miR-6511a-5p
- hsa-miR-6832-5p
- hsa-miR-17-5p
- hsa-miR-145-5p
- hsa-miR-520a-3p
- hsa-miR-4732-5p
- hsa-miR-4316
- hsa-miR-4796-3p
- hsa-miR-551b-5p
- hsa-miR-34c-5p
- hsa-miR-610
- hsa-miR-33a-3p
- hsa-miR-454-3p
- hsa-miR-3666
- hsa-miR-302b-3p
- hsa-miR-3609
- hsa-miR-409-3p
- hsa-miR-18a-5p
- hsa-miR-544b
- hsa-miR-6893-5p
- hsa-miR-4649-3p
- hsa-miR-147a
- hsa-miR-7162-3p
- hsa-miR-595
- hsa-miR-6856-5p
- hsa-miR-526b-3p
- hsa-miR-519b-3p
- hsa-miR-370-3p
- hsa-miR-1910-3p
- hsa-miR-21-5p
- hsa-miR-4295
- hsa-miR-488-3p
- hsa-miR-1185-2-3p
- hsa-miR-590-5p
- hsa-miR-19b-3p
- hsa-miR-1827
- hsa-miR-23b-5p
- hsa-miR-7151-3p
- hsa-miR-7161-5p
- hsa-miR-6758-3p
- hsa-miR-6806-5p
- hsa-miR-142-5p
- hsa-miR-106a-5p
- hsa-miR-1200
- hsa-miR-1253
- hsa-miR-6758-5p
- hsa-miR-495-3p
- hsa-miR-34b-5p
- hsa-miR-655-3p
- hsa-miR-548u
- hsa-miR-574-5p
- hsa-miR-2682-5p
- hsa-miR-3065-5p
- hsa-miR-181c-5p
- hsa-miR-940
- hsa-miR-372-3p
- hsa-miR-196b-5p
- hsa-miR-582-5p
- hsa-miR-92a-3p
- hsa-miR-101-3p
- hsa-miR-373-3p
- hsa-miR-301a-3p
- hsa-miR-196a-5p
- hsa-miR-204-5p
- hsa-miR-548ah-5p
- hsa-miR-3978

microRNA set: superior endocardial cushion morphogenesis (GO:1905316)
